Organism: Mus musculus
Source: Mouse Genome Informatics, Mammalian Phenotype annotations of single-gene genotypes

Genes whose perturbation gives this phenotype (29):
- Aire (autoimmune regulator): Aire<tm1Ptsn>/Aire<tm1Ptsn> PMID:21182094
- Ccr1 (C-C motif chemokine receptor 1): Ccr1<tm1Cge>/Ccr1<tm1Cge> PMID:15557190
- Cd300lf (CD300 molecule like family member F): Cd300lf<tm1Gne>/Cd300lf<tm1Gne> PMID:20038601
- Cebpb (CCAAT/enhancer binding protein beta): Cebpb<tm1Kish>/Cebpb<tm1Kish> PMID:17724128
- Dmd (dystrophin, muscular dystrophy): Dmd<mdx>/Dmd<mdx> PMID:19451692; Dmd<mdx>/Y PMID:19451692
- Dusp4 (dual specificity phosphatase 4): Dusp4<tm1Plev>/Dusp4<tm1Plev> PMID:21085614
- Gpr34 (G protein-coupled receptor 34): Gpr34<tm1.1Shbg>/Gpr34<tm1.1Shbg> PMID:21097509
- Grn (granulin): Grn<tm1.1Aidi>/Grn<tm1.1Aidi> PMID:20026663
- Gstt2 (glutathione S-transferase, theta 2): Gstt2<em1Rmah>/Gstt2<em1Rmah> PMID:39201633
- Ifng (interferon gamma): Ifng<tm1Ts>/Ifng<tm1Ts> PMID:16818748
- Il19 (interleukin 19): Il19<tm2Vlcg>/Il19<tm2Vlcg> PMID:25794104
- Itgax (integrin alpha X): Itgax<tm1Bll>/Itgax<tm1Bll> PMID:17525267
- Map4k1 (mitogen-activated protein kinase kinase kinase kinase 1): Map4k1<tm1Ssaw>/Map4k1<tm1Ssaw> PMID:19414772
- Marchf2 (membrane associated ring-CH-type finger 2): Marchf2<em1Cnu>/Marchf2<em1Cnu> PMID:32935379
- Mefv (Mediterranean fever): Mefv<tm5.1(MEFV)Chae>/Mefv<tm5.1(MEFV)Chae> PMID:21600797
- Mir21a (microRNA 21a): Mir21a<tm1.1Mer>/Mir21a<tm1.1Mer> PMID:21849676
- Msr1 (macrophage scavenger receptor 1): Msr1<tm1Csk>/Msr1<tm1Csk> PMID:11412310
- Nfkbid (nuclear factor of kappa light polypeptide gene enhancer in B cells inhibitor, delta): Nfkbid<tm1Ktak>/Nfkbid<tm1Ktak> PMID:16413922
- Pilrb1 (paired immunoglobin-like type 2 receptor beta 1): Pilrb1<tm1Pgh>/Pilrb1<tm1Pgh> PMID:20065029
- Pink1 (PTEN induced putative kinase 1): Pink1<tm1Hbu>/Pink1<tm1Hbu> PMID:21249202
- Ptpn2 (protein tyrosine phosphatase, non-receptor type 2): Ptpn2<tm1Mtr>/Ptpn2<tm1Mtr> PMID:14726372
- Ptpn22 (protein tyrosine phosphatase, non-receptor type 22 (lymphoid)): Ptpn22<tm1.1Kas>/Ptpn22<tm1.1Kas> PMID:21841778
- Samsn1 (SAM domain, SH3 domain and nuclear localization signals, 1): Samsn1<tm1Xyw>/Samsn1<tm1Xyw> PMID:19923443
- Sirt7 (sirtuin 7): Sirt7<tm1Evbo>/Sirt7<tm1Evbo> PMID:18239138
- Stat6 (signal transducer and activator of transcription 6): Stat6<tm1Jni>/Stat6<tm1Jni> PMID:9834104
- Tnfaip8l2 (tumor necrosis factor, alpha-induced protein 8-like 2): Tnfaip8l2<tm1Yhcn>/Tnfaip8l2<tm1Yhcn> PMID:18455983
- Tnfrsf10b (tumor necrosis factor receptor superfamily, member 10b): Tnfrsf10b<tm1Wnt>/Tnfrsf10b<tm1Wnt> PMID:15589175
- Tnfsf12 (tumor necrosis factor (ligand) superfamily, member 12): Tnfsf12<tm1Ash>/Tnfsf12<tm1Ash> PMID:16325585
- Trafd1 (TRAF type zinc finger domain containing 1): Trafd1<tm1Ayos>/Trafd1<tm1Ayos> PMID:18849341

Phenotype: increased interleukin-12 secretion
increase in the production or release of a heterodimeric cytokine that plays a role in innate and adaptive immune responses; it is produced by dendritic cells, macrophages and a variety of other immune cells and plays a role in the stimulation of interferon-gamma production by T-cells and natural killer cells
Identifier: MP:0008663
Synonyms: increased cytotoxic lymphocyte maturation factor secretion; increased IL-12 p70 secretion; increased IL-12 secretion; increased IL12 secretion; increased interleukin-12 p70 secretion; increased natural killer cell stimulatory factor secretion
Parent terms: is a abnormal interleukin-12 secretion
